positive regulation of T-helper 17 type immune response
Homo sapiens, Gene Ontology annotations

Any process that activates or increases the frequency, rate or extent of T-helper 17 type immune response.

Identifier: GO:2000318
Synonyms: positive regulation of Th17 immune response
Parent terms: is a positive regulation of adaptive immune response based on somatic recombination of immune receptors built from immunoglobulin superfamily domains; is a regulation of T-helper 17 type immune response
Regulates: positively regulates T-helper 17 type immune response
Child terms with annotated genes: positive regulation of T-helper 17 cell differentiation (12)
Aspect: biological process
Evidence codes: IDA direct assay; IEA electronic annotation; IMP mutant phenotype; ISS sequence or structural similarity; NAS non-traceable author statement

Genes annotated directly (11):
- IL12RB1 (interleukin 12 receptor subunit beta 1): involved in, NAS PMID:16482511; ISS
- IL23R (interleukin 23 receptor): involved in, NAS PMID:16482511; ISS
- PRKCQ (protein kinase C theta): involved in, ISS; IEA
- IL12B (interleukin 12B): involved in, IDA PMID:16482511; NAS PMID:16482511; ISS
- ARID5A (AT-rich interaction domain 5A): involved in, IEA
- NLRP10 (NLR family pyrin domain containing 10): involved in, ISS; IEA
- CLEC7A (C-type lectin domain containing 7A): involved in, ISS
- IL23A (interleukin 23 subunit alpha): involved in, IDA PMID:16482511; NAS PMID:16482511; ISS; IEA
- CLEC6A (C-type lectin domain containing 6A): involved in, ISS; IEA
- CARD9 (caspase recruitment domain family member 9): involved in, IMP PMID:24231284; IMP PMID:29080677; IEA
- MIR21 (microRNA 21): involved in, ISS

Complexes and other annotated entities (2):
- Interleukin-23 complex: involved in, IDA PMID:16482511
- Interleukin-23 receptor-ligand complex: involved in, NAS PMID:16482511

Further genes annotated to more specific terms (7):
- BRD2 (bromodomain containing 2)
- BRD4 (bromodomain containing 4)
- EP300 (EP300 lysine acetyltransferase)
- MALT1 (MALT1 paracaspase)
- NFKBID (NFKB inhibitor delta)
- NFKBIZ (NFKB inhibitor zeta)
- OPA1 (OPA1 mitochondrial dynamin like GTPase)
